GO term: termination of RNA polymerase I transcription
Species: Danio rerio
Database: Gene Ontology annotations
Description: A transcription termination process that completes the production of a ribosomal RNA transcript. RNAP I termination requires binding of a terminator protein to specific sequences downstream of the transcription unit.
Identifier: GO:0006363
Synonyms: RNA polymerase I transcription termination; transcription termination from Pol I promoter; transcription termination from RNA polymerase I promoter
Parent terms: is a DNA-templated transcription termination; part of transcription by RNA polymerase I
Aspect: biological process
Evidence codes: IBA biological aspect of ancestor

Genes annotated directly: involved in, IBA (4):
- cavin1a (caveolae associated protein 1a)
- ttf1.4 (transcription termination factor 1, tandem duplicate 4)
- ttf1.5 (transcription termination factor 1, tandem duplicate 5)
- ttf1.6 (transcription termination factor 1, tandem duplicate 6)
